Organism: Homo sapiens
Source: Enrichr library Descartes Cell Types and Tissue 2021
Set type: marker genes of a cell type
Resource: https://descartes.brotmanbaty.org/bbi/human-gene-expression-during-development/

Genes (97):
- CREB3L3 (cAMP responsive element binding protein 3 like 3)
- PRSS3 (serine protease 3)
- CDH17 (cadherin 17)
- CES2 (carboxylesterase 2)
- ONECUT2 (one cut homeobox 2)
- MUC17 (mucin 17, cell surface associated)
- FZD5 (frizzled class receptor 5)
- MTTP (microsomal triglyceride transfer protein)
- ADGRG7 (adhesion G protein-coupled receptor G7)
- APOB (apolipoprotein B)
- CYP2B7P (cytochrome P450 family 2 subfamily B member 7, pseudogene)
- TRIM31 (tripartite motif containing 31)
- GUCY2C (guanylate cyclase 2C)
- ISX (intestine specific homeobox)
- KHK (ketohexokinase)
- GDA (guanine deaminase)
- CDX1 (caudal type homeobox 1)
- LINC00543 (long independently transcribed non-coding RNA 543)
- SLC19A3 (solute carrier family 19 member 3)
- SLC6A20 (solute carrier family 6 member 20)
- SLC5A12 (solute carrier family 5 member 12)
- SLC5A9 (solute carrier family 5 member 9)
- MT2A (metallothionein 2A)
- SCTR (secretin receptor)
- SLC26A3 (solute carrier family 26 member 3)
- NMUR2 (neuromedin U receptor 2)
- BAIAP2L2 (BAR/IMD domain containing adaptor protein 2 like 2)
- PLA2G12B (phospholipase A2 group XIIB)
- VIPR1 (vasoactive intestinal peptide receptor 1)
- CEACAM5 (CEA cell adhesion molecule 5)
- MIR194-2 (microRNA 194-2)
- MEP1A (meprin A subunit alpha)
- PCK1 (phosphoenolpyruvate carboxykinase 1)
- MOGAT2 (monoacylglycerol O-acyltransferase 2)
- MELTF (melanotransferrin)
- ADRA2A (adrenoceptor alpha 2A)
- NR1I2 (nuclear receptor subfamily 1 group I member 2)
- AMN (amnion associated transmembrane protein)
- MUC3A (mucin 3A, cell surface associated)
- BTNL3 (butyrophilin like 3)
- CLDN2 (claudin 2)
- MT1G (metallothionein 1G)
- CHST13 (carbohydrate sulfotransferase 13)
- GPA33 (glycoprotein A33)
- ANKS4B (ankyrin repeat and sterile alpha motif domain containing 4B)
- TRPM6 (transient receptor potential cation channel subfamily M member 6)
- GK (glycerol kinase)
- ALDOB (aldolase, fructose-bisphosphate B)
- EPS8L3 (EPS8 signaling adaptor L3)
- MIA2 (MIA SH3 domain ER export factor 2)
- MT1H (metallothionein 1H)
- GDPD2 (glycerophosphodiester phosphodiesterase domain containing 2)
- MALRD1 (MAM and LDL receptor class A domain containing 1)
- OTC (ornithine transcarbamylase)
- SLC15A1 (solute carrier family 15 member 1)
- PHGR1 (proline, histidine and glycine rich 1)
- GPD1 (glycerol-3-phosphate dehydrogenase 1)
- SULT1E1 (sulfotransferase family 1E member 1)
- HKDC1 (hexokinase domain containing 1)
- CDHR2 (cadherin related family member 2)
- LRRC66 (leucine rich repeat containing 66)
- MAMDC4 (MAM domain containing 4)
- MYO7B (myosin VIIB)
- ENPP7 (ectonucleotide pyrophosphatase/phosphodiesterase 7)
- ACSL5 (acyl-CoA synthetase long chain family member 5)
- LGALS4 (galectin 4)
- OLFM4 (olfactomedin 4)
- CHP2 (calcineurin like EF-hand protein 2)
- APOA1 (apolipoprotein A1)
- APOC3 (apolipoprotein C3)
- GCNT3 (glucosaminyl (N-acetyl) transferase 3, mucin type)
- SLC17A4 (solute carrier family 17 member 4)
- ACE2 (angiotensin converting enzyme 2)
- GUCA2B (guanylate cyclase activator 2B)
- IYD (iodotyrosine deiodinase)
- ABCC6P1 (ATP binding cassette subfamily C member 6 pseudogene 1)
- NR1H4 (nuclear receptor subfamily 1 group H member 4)
- PARS2 (prolyl-tRNA synthetase 2, mitochondrial)
- HSD17B2 (hydroxysteroid 17-beta dehydrogenase 2)
- SI (sucrase-isomaltase)
- APOBEC1 (apolipoprotein B mRNA editing enzyme catalytic subunit 1)
- ANKRD40CL (ANKRD40 C-terminal like)
- TM4SF20 (transmembrane 4 L six family member 20)
- RBP2 (retinol binding protein 2)
- TREH (trehalase)
- PIGR (polymeric immunoglobulin receptor)
- KRT20 (keratin 20)
- ANXA13 (annexin A13)
- APOA4 (apolipoprotein A4)
- CDHR5 (cadherin related family member 5)
- PDZD7 (PDZ domain containing 7)
- SPIB (Spi-B transcription factor)
- CCL25 (C-C motif chemokine ligand 25)
- MUC13 (mucin 13, cell surface associated)
- CPS1 (carbamoyl-phosphate synthase 1)
- MT1F (metallothionein 1F)
- DMBT1 (deleted in malignant brain tumors 1)

Gene set: MUC13 DMBT1 positive cells in Stomach
